Organism: Homo sapiens
Source: miEAA, miRTarBase mature

microRNAs (27):
- hsa-miR-107
- hsa-miR-1237-5p
- hsa-miR-1262
- hsa-miR-219a-5p
- hsa-miR-3180
- hsa-miR-3180-3p
- hsa-miR-3196
- hsa-miR-328-5p
- hsa-miR-335-5p
- hsa-miR-33b-3p
- hsa-miR-4488
- hsa-miR-4697-5p
- hsa-miR-4701-3p
- hsa-miR-5009-3p
- hsa-miR-508-5p
- hsa-miR-6507-3p
- hsa-miR-6512-3p
- hsa-miR-661
- hsa-miR-6720-5p
- hsa-miR-6736-5p
- hsa-miR-6742-3p
- hsa-miR-6776-5p
- hsa-miR-6816-5p
- hsa-miR-6849-3p
- hsa-miR-6885-5p
- hsa-miR-766-3p
- hsa-miR-98-5p

microRNA set: SALL4
